# oxaloacetate tautomerase activity

Organism: Schizosaccharomyces pombe
Source: Gene Ontology annotations
Aspect: molecular function
Evidence codes: IEA electronic annotation; ISO sequence orthology; ISS sequence or structural similarity

Catalysis of the reaction: oxaloacetate = enol-oxaloacetate.

Genes annotated directly (1):
- oaa1 (acylpyruvase Oaa1): enables, IEA; ISO (part of toxic metabolite repair); ISS

Identifier: GO:0050163
Parent terms: is a intramolecular oxidoreductase activity, interconverting keto- and enol-groups
